# enhanced coordination

Organism: Mus musculus
Source: Mouse Genome Informatics, Mammalian Phenotype annotations of single-gene genotypes

improved ability to execute integrated movements of muscle

Genes whose perturbation gives this phenotype (34):
- Abca2 (ATP-binding cassette, sub-family A member 2): Abca2<tm1Kdt>/Abca2<tm1Kdt> PMID:17060448
- Adam18 (a disintegrin and metallopeptidase domain 18): Adam18<tm1Lex>/Adam18<tm1Lex>
- Adra1d (adrenergic receptor, alpha 1d): Adra1d<tm1Gzt>/Adra1d<tm1Gzt> PMID:15196805
- Akr1c14 (aldo-keto reductase family 1, member C14): Akr1c14<tm1.1Penn>/Akr1c14<tm1.1Penn> PMID:34400844
- Arl6ip5 (ADP-ribosylation factor-like 6 interacting protein 5): Arl6ip5<tm1Tnkk>/Arl6ip5<tm1Tnkk> PMID:22210510
- Arx (aristaless related homeobox): Arx<tm1.1Jno>/Y PMID:19587282; Arx<tm1.1Ics>/Y PMID:29659809
- Atp1a3 (ATPase, Na+/K+ transporting, alpha 3 polypeptide): Atp1a3<tm1.1Kwk>/Atp1a3<+> PMID:23652595
- Camk2a (calcium/calmodulin-dependent protein kinase II alpha): Camk2a<tm4Sva>/Camk2a<tm4Sva> PMID:12408851
- Cd44 (CD44 antigen): Cd44<tm1Mak>/Cd44<tm1Mak> PMID:12437588
- Chrnb2 (cholinergic receptor nicotinic beta 2 subunit): Chrnb2<tm1.1Cont>/Chrnb2<tm1.1Cont> PMID:20603624
- Drd4 (dopamine receptor D4): Drd4<tm1Dkg>/Drd4<tm1Dkg> PMID:9323127
- Elovl6 (ELOVL fatty acid elongase 6): Elovl6<Gt(OST222498)Lex>/Elovl6<Gt(OST222498)Lex>
- Folh1 (folate hydrolase 1): Folh1<tm2Nle>/Folh1<tm2Nle> PMID:25872793
- Foxs1 (forkhead box S1): Foxs1<tm1Sven>/Foxs1<tm1Sven> PMID:15964817
- Galnt14 (polypeptide N-acetylgalactosaminyltransferase 14): Galnt14<tm1Lex>/Galnt14<tm1Lex>
- Gpr37l1 (G protein-coupled receptor 37-like 1): Gpr37l1<tm1.2Gtva>/Gpr37l1<tm1.2Gtva> PMID:24062445
- Htr7 (5-hydroxytryptamine (serotonin) receptor 7): Htr7<tm1Dgen>/Htr7<tm1Dgen>
- Htt (huntingtin): Htt<tm2Detl>/Htt<+> PMID:17715336; Htt<tm3Szi>/Htt<tm3Szi> PMID:16403806
- Ifitm1 (interferon induced transmembrane protein 1): Ifitm1<Gt(OST471536)Lex>/Ifitm1<Gt(OST471536)Lex>
- Ilkap (integrin-linked kinase-associated serine/threonine phosphatase 2C): Ilkap<Gt(OST55141)Lex>/Ilkap<Gt(OST55141)Lex>
- Kalrn (kalirin, RhoGEF kinase): Kalrn<tm1.1Npl>/Kalrn<tm1.1Npl> PMID:23116210
- Kansl1 (KAT8 regulatory NSL complex subunit 1): Kansl1<tm1b(EUCOMM)Hmgu>/Kansl1<+> PMID:28704368
- Kndc1 (kinase non-catalytic C-lobe domain (KIND) containing 1): Kndc1<tm1Mnkm>/Kndc1<tm1Mnkm> PMID:28264072
- Lpar5 (lysophosphatidic acid receptor 5): Lpar5<tm1Zcv>/Lpar5<tm1Zcv> PMID:23039190
- Lrrk2 (leucine-rich repeat kinase 2): Lrrk2<tm1.1Hlme>/Lrrk2<tm1.1Hlme> PMID:25836420
- Lrtm2 (leucine-rich repeats and transmembrane domains 2): Lrtm2<tm1.1Jaru>/Lrtm2<tm1.1Jaru> PMID:35615067
- Mmp24 (matrix metallopeptidase 24): Mmp24<tm1Ski>/Mmp24<tm1Ski> PMID:14741353
- Nlgn3 (neuroligin 3): Nlgn3<tm1.1Htz>/Y PMID:19360662
- Nos1 (nitric oxide synthase 1, neuronal): Nos1<tm1Plh>/Nos1<tm1Plh> PMID:15158692
- Pianp (PILR alpha associated neural protein): Pianp<tm1d(KOMP)Wtsi>/Pianp<tm1d(KOMP)Wtsi> PMID:31511635
- Senp1 (SUMO1/sentrin specific peptidase 1): Senp1<Gt(OST215108)Lex>/Senp1<+>
- Slitrk2 (SLIT and NTRK-like family, member 2): Slitrk2<tm1.1Jaru>/Slitrk2<tm1.1Jaru> PMID:35789858
- Smn1 (survival motor neuron 1): Smn1<tm5(Smn1/SMN2)Mrph>/Smn1<tm5(Smn1/SMN2)Mrph> PMID:22802075
- Vapb (vesicle-associated membrane protein, associated protein B and C): Vapb<Gt(OST284921)Lex>/Vapb<Gt(OST284921)Lex>

Identifier: MP:0003858
Parent terms: is a abnormal motor coordination/balance
